16037401-Table2
Homo sapiens, Harmonizome dataset GeneSigDB Published Gene Signatures

Study: PMID:16037401
Link: http://genesigdb.org/genesigdb/signaturedetail.jsp?signatureId=16037401-Table2
Set type: PubMedID
Association: gene-PubMedID associations by PubMedID of publication reporting gene signature
Measurement: association by data aggregation

Genes (9):
- ACLY (ATP citrate lyase)
- CYP17A1 (cytochrome P450 family 17 subfamily A member 1)
- CYP4A22 (cytochrome P450 family 4 subfamily A member 22)
- IDI1 (isopentenyl-diphosphate delta isomerase 1)
- ME1 (malic enzyme 1)
- MSMO1 (methylsterol monooxygenase 1)
- SCD5 (stearoyl-CoA desaturase 5)
- SULT1E1 (sulfotransferase family 1E member 1)
- SULT2A1 (sulfotransferase family 2A member 1)
